Set: Field CA3, stratum lucidum
Species: Mus musculus
Database: Enrichr library Allen Brain Atlas
Set type: genes expressed above or below the brain average in a brain structure
Resource: http://www.brain-map.org/

Up-regulated or higher (301):
Rabgap1l, Mrtfa, Tdo2, Ust, Ogfrl1, Ptov1, Ip6k2, Pcdh20, Rasl11a, Orai2, Flrt3, Sh3gl1, Gse1, Slc36a2, Slc39a6, Cbl, Zap70, Socs2, Sh3bp5, Epha7, Golga2, Foxk1, Nhsl1, Lct, Tff1,
Tpst1, Pip5k1b, Borcs5, Gnptab, Cog4, Mfap3, Hnrnpab, Fgf5, Zdhhc23, Rps7, Pcgf6, Ngf, Lman2l, Cd109, Olfml2b, Cnih3, Pex7, Zhx2, Crim1, Zfp706, Gnaq, Ipo13, Clvs2, Dhx33, Arhgap39,
Nop58, Ensa, Itga7, Ptp4a2, Arhgef26, Phyh, Ncor1, Tnfaip8l3, Homer3, Col4a2, Mylk3, Ptpra, Ern2, Tmem9b, Chst11, Pkp2, Nvl, Atp13a3, Rchy1, Wfdc2, Tmem8b, Zfp609, Ak4, Kctd12, Sema3e,
Sgip1, Wdr12, Cpa3, ZNF189, Grik4, Pmm1, Arid1b, Ahcyl2, Ezh1, Rab3ip, Elk1, Foxn2, Tle1, St6galnac2, Rnf19a, Lyst, Srsf6, Cdc26, Spink8, Dennd2b, Mgat4a, Htr4, Arpc5, Trp73, Prkca,
Gnao1, Rspo1, Dock4, C21ORF91, Tmcc1, Utp4, Ube2g2, Kctd6, Sema5a, Cnih2, Ccdc85a, Rlf, Nrp1, Ostm1, Fam162a, Rnf182, Gmppa, C9ORF3, C18ORF8, Slc9a4, Dnaja4, Tubgcp2, Epha4, Actr3, Clstn2,
Prss35, Abi1, Ccbe1, Tnrc6c, Pfn1, Kpna3, Gabra5, Tpp2, Dcc, Unc5c, St7, Tor1a, Chchd5, Recql4, Mmgt1, P2rx7, Npy2r, Dscaml1, Rps6kl1, Dsg3, Cdh9, Tmem106b, Cdc42se2, Lrp10, Akap13,
Thsd4, Fat4, Trhde, Tent4b, Slc25a29, Pdlim5, Nectin3, Morc3, Btbd9, Gsto1, Gtf3c2, Tsc2, Atxn7l1, Ift46, Auts2, Pabpc1, Thbs3, C19ORF52, Zbtb20, Calhm5, Lpl, Cttn, Arhgef25, Sipa1l3, Rbm11,
Usp12, Zfc3h1, Rerg, Mindy3, Efna3, Itgbl1, Ak5, Tomm34, Slc9a2, Ppp1r9b, Recql5, Tmem131l, Dock10, Rpusd3, Crls1, Nr4a3, Ubxn4, Ppib, Trps1, Frzb, Pygo1, Zfp277, Myo5b, Fam13c, Fgfr1op2,
Wscd1, Hdac1, Btbd3, Kcnj6, Gtf2h3, Ttc13, Arf3, Clock, Telo2, Lnx1, Iyd, Lrrn2, Foxg1, Slc4a7, Shisa6, Chrd, Fyn, Spns2, Dars1, Camk1d, Sdcbp, Rnft2, Ntf3, Asphd2, Tgfb2,
Nr3c2, Nars2, Wfikkn2, Prkag2, Lats2, Dnase1l2, Flad1, Acsl4, Tada1, Cyp7b1, Dr1, Vamp2, Stc2, Mrpl11, Txnl4b, Fbxo11, Slc44a5, KIAA0247, Bok, Crlf1, Vps26c, Ehd3, Iqgap2, Mas1, Chst2,
Ccnd2, Nt5dc3, Kctd4, Ifngr2, Zmym4, Arl15, Dsp, Ipo11, Tnfrsf25, Neu1, Stim2, Siral2, Gabra2, Psma1, Dyrk1a, Cpt1c, Il1r1, Mmd2, Smoc2, Kcnj13, Hes1, Cpne4, Kcnq5, Nsmce3, Echdc2,
Rapgef2, Anxa11, Plagl1, Rnf128, Plekha2, Col4a1, Aff3, Islr2, Mgat4c, Dnajc16, Galnt17, Ptprg, Tmed9, Snta1, Cotl1, Fgf13, Atp6v0a1, Crispld1, Raver2, KIAA2022, Dlat, Traip, Slc25a22, Eif4e3, Plxna1,
Cyb5r4

Down-regulated or lower (300):
Abca2, Abcc12, Acap1, Acsbg1, Adamts2, Adamtsl2, Adgrg2, Adora3, Agbl2, Akap12, Aldh1a2, Alms1, Als2cl, Amy2b, Angptl3, Ankfn1, Ankrd34c, Apc2, Arhgap36, Arhgef10l, Arhgef15, Arhgef40, Arl10, Asb15, Astn2,
Baiap3, Bbox1, Bcl2, Bdkrb1, Blvra, Bmx, Bpi, Brca1, Brs3, C16ORF54, C4ORF33, Cacna1g, Cacna2d2, Cacng4, Calb2, Calcr, Catsper2, Catsper3, Cbln1, Ccl17, Ccr7, Cd180, Cdc42ep3, Cdh18, Cdh7,
Cdhr3, Cdk18, Cer1, Chrm2, Clcn5, Cngb3, Cntn5, Cntn6, Col16a1, Col24a1, Coro2a, Coro6, Crlf2, Crot, Ctnna3, Cux2, Cyp7a1, Dbp, Dennd2c, Deptor, Cit, Dnajb4, Dnlz, Dtx1, Ebf2,
Ebi3, Ehd4, Elmo1, Emp3, Entpd3, Epha8, Erg, Esyt1, F2rl2, FAM205A, Fam20c, Fbxo3, Fermt3, Fgf14, Fgf23, Fgfr3, Fhod3, Fign, Fkbp10, Fkbp6, Gabra3, Gabrq, Gal, Galnt12, Galnt13,
Galr1, Gbx2, Gimap8, Gipc2, Glb1l, Glra1, Glra2, Glra3, Gmnn, Golt1a, Gpld1, Gpr143, Gpr153, Gpr6, Gpsm1, Gpx3, Gpx5, Grb10, Gria4, Grin3a, Grm8, Gtf2ird1, Ngb, Gucy1a1, Hcrtr2,
Hes3, Hes5, Hes7, Hhatl, Hjurp, Hlx, Hmgb4, Hoxc11, Hoxc6, Hs6st2, Hsf4, Ier3, Ift27, Immp2l, Iqcf1, Irf7, Isl1, Isoc1, Itga10, Itih3, Kazn, Kcnh2, Kcnh5, Kcnh8, Kcnt1,
Kctd8, Kirrel1, Klf7, Klhl1, Lctl, Lfng, LGALS9B, Lgr5, Lhfpl3, Lhx5, Lims1, Lman1l, LOC101929327, Lpin1, Lrig1, Lrrc27, Mab21l1, Mapk12, Mapk6, Ebf3, Mat1a, Mei1, Meis2, Mest, Mid2,
Minar1, Mmrn2, Mrap2, Mtbp, Myh14, Myo10, Myot, Nap1l5, Nlrc4, Nme5, Nmur1, Noc3l, Myc, Nova1, Npffr2, Ntm, Ntrk1, Nts, Nxph4, Nynrin, Oat, Oprk1, P2ry14, Pacc1, Paip2b,
Pappa2, Pbx3, Pcdh11x, Phactr4, Pigz, Pik3c2b, Pilra, Pkmyt1, Plcb4, Pld1, Plk3, Podxl2, Rpa2, Ppp3r2, Prlhr, Prokr2, Prr5l, Prrx2, Ptchd1, Pym1, Rabif, Rap2c, Rasa4, Rasgrp2, Rbms1,
Rc3h1, Rcan2, Rec8, Resp18, Ret, Rgs17, Rgs6, Rims3, Rassf4, Rnd1, Rnf138, Rps6ka1, S100a10, S100b, Samd4, Scg2, Scpep1, Sdc2, Sdsl, Sema3a, Sesn3, Sftpc, Spp1, Sh2d1b1, Shh,
Shisal2b, Slc12a3, Slc17a6, Slc18a3, Slc22a2, Slc6a11, Slc8a3, Sorcs1, Sox17, Spata16, Spata9, Spint4, Spmap2, St3gal1, Sv2c, Syce1, Syt2, Tacr3, Tapbp, TAS2R41, Tbc1d4, Tead4, Polk, Tfpi, Tgfb1,
Thtpa, Tmem163, Tmem207, Tmtc4, Tpbg, Tpo, Traf5, Trim66, Tshz2, Tspan32, Ttc39a, Ubd, Unc45b, Utrn, Vat1, Vat1l, Vegfb, Vwa5b2, Wdfy4, Whrn, Wt1, Yars2, Zcchc12, Zfp618, ZNF208
